Organism: Homo sapiens
Source: Rat Genome Database disease ontology annotations
Evidence codes: EXP inferred from experiment; IEP expression pattern; IMP mutant phenotype; ISO sequence orthology

Genes annotated directly (12):
- IL1RN (interleukin 1 receptor antagonist): ISO PMID:21681776
- CCL11 (C-C motif chemokine ligand 11): ISO PMID:10861753
- IL10 (interleukin 10): EXP from CTD PMID:12050565; ISO PMID:19213347
- SMAD4 (SMAD family member 4): ISO PMID:20608350
- DNMT3B (DNA methyltransferase 3 beta): ISO PMID:20056826
- PTGS2 (prostaglandin-endoperoxide synthase 2): ISO PMID:18554636
- CYP19A1 (cytochrome P450 family 19 subfamily A member 1): IMP PMID:19700748
- DNMT3A (DNA methyltransferase 3 alpha): ISO PMID:20056826
- NQO1 (NAD(P)H quinone dehydrogenase 1): treatment, ISO PMID:28844677
- BAMBI (BMP and activin membrane bound inhibitor): IEP PMID:27243216
- CXCL1 (C-X-C motif chemokine ligand 1): treatment, ISO PMID:21254154
- CXCL6 (C-X-C motif chemokine ligand 6): ISO PMID:21254154

Disease: prostatitis
Infiltration of inflammatory cells into the parenchyma of PROSTATE. The subtypes are classified by their varied laboratory analysis, clinical presentation and response to treatment.
Identifier: DOID:14654
Synonyms: acute bacterial prostatitis; Asymptomatic Inflammatory Prostatitis; Chronic Bacterial Prostatitis; chronic prostatitis with chronic pelvic pain syndrome
Parent terms: is a prostate disease
